Relations of Homo sapiens GTF2H1 in MSigDB transcription factor motif sets, through Pathway Commons

GTF2H1 has its expression controlled by ARNT; CREB1; ETV4; GABPA; GABPB2; MAX; MAZ; MEIS1; MYC; PAX3; SREBF1.